Organism: Homo sapiens
Source: CellMarker 2.0
Tissue: Pancreas
Condition: normal

Marker genes (2):
- CD4 (CD4 molecule): experiment (PMID 30940657)
- FOXP3 (forkhead box P3): experiment (PMID 34671349)

Cell type: Regulatory T(Treg) cell, Pancreas
Cell Ontology: CL:0000815
Papers: Mobilization of CD8 T Cells via CXCR4 Blockade Facilitates PD-1 Checkpoint Therapy in Human Pancreatic Cancer +. Clinical cancer research : an official journal of the American Association for 2019 (PMID 30940657) | CGAT: Cell Graph ATtention Network for Grading of Pancreatic Disease Histology Images. Frontiers in immunology 2021 (PMID 34671349)
